GO term: tau-protein kinase activity
Species: Xenopus tropicalis
Database: Gene Ontology annotations
Description: Catalysis of the reaction: ATP + tau-protein = ADP + O-phospho-tau-protein on serine and threonine residues.
Identifier: GO:0050321
Synonyms: [Tau protein] kinase activity
Parent terms: is a protein serine/threonine kinase activity
Aspect: molecular function
Evidence codes: IBA biological aspect of ancestor; IEA electronic annotation

Genes annotated directly (2):
- mark2 (microtubule affinity regulating kinase 2): enables, IEA; IBA
- gsk3b (glycogen synthase kinase 3 beta): enables, IEA; IBA

Genes annotated directly: enables, IEA (7):
csnk1e brsk2 gsk3a brsk1 prkaa1 csnk1d mark1

Genes annotated directly: enables, IBA (9):
sik1, mark4, nuak2, nuak1, nim1k, mark3, sik3, sik2, LOC100485259
